PMC9528698-NIHMS1835045-supplement-Supp Table 28 7.xlsx-TTN control-Gene TTN
Homo sapiens, Enrichr library Rummagene kinases

Study: PMC9528698
Set type: gene sets mined from supplementary tables of open-access papers
Resource: https://rummagene.com/

Genes (92):
AASS, ABAT, ACSL3, ACTA1, AFF2, AFF3, ARHGEF7, ATP10A, BACH2, BDH1, BICC1, CARMIL1, CCND3, CDC42EP4, CERS6, CHST7, CLMN, CNKSR3, CPM, DENND3, DERL3, DOCK8, DUSP1, ELF1, ELN,
ERCC2, EZR, FBXO32, FKBP5, FLT1, FOXO3, FSTL4, GADD45G, HSPG2, ID3, IGF2BP2, IL1RAPL2, JAK1, KALRN, KCNB1, KDM3A, LAMB1, LEF1, LGR6, LRRC8A, MB, MOB3B, MTMR14, MTUS1, NCKIPSD,
NCOA3, NPAS2, NPPB, NUDT4, PDK4, PIP4K2A, PLCB1, PLD5, PLPP3, PPP1CB, PREX2, PRLR, PRRG4, PTEN, PTPN14, RAPGEF5, RASSF4, RFTN2, RGCC, RGS5, RHOB, SCN7A, SERTAD2, SLC38A11, SLC39A11,
SORT1, SPARCL1, SPOCK1, TBC1D1, TCF7L2, TENT4B, THSD7B, TIPARP, TMEM74B, TMTC1, TOX2, XPR1, XYLT1, YWHAG, ZBTB16, ZFAND5, ZNF189
